Organism: Homo sapiens
Source: Harmonizome dataset Pathway Commons Protein-Protein Interactions
Set type: interacting protein
Association: protein-protein associations from low-throughput or high-throughput protein-protein interaction data
Measurement: association by data aggregation

Genes (157):
ACSM2B, ACTB, AKAP8, BAIAP2L1, BAZ1A, BCLAF1, CBL, CDK10, CGN, CNTRL, COIL, CPT1A, CRK, CSE1L, CWC15, DBN1, DDX50, DOK6, EFTUD2, EIF2A, EPS15L1, ESR1, ESR2, EXOSC10, EXOSC4,
FMR1, FTSJ3, FXR2, GAB2, GCC2, GNL3, GRB2, GSN, GTF3C2, GTF3C3, GTF3C4, GTF3C5, H2BC12L, H4C6, HNRNPCL1, HNRNPH2, HSPA1B, HSPA8, INPPL1, KANK2, KLK2, KLK3, LACTB, LAMB1, LAS1L,
LIMA1, LRRC59, MED1, MED17, MED4, MIDEAS, MKI67, MLLT1, MRPS15, MRPS22, MYBBP1A, MYH13, MYH14, MYH4, MYH7, MYH7B, MYL6, MYLK2, MYO1C, MYO1D, NAT10, NCOA3, NEBL, NEFH, NKRF,
NOLC1, NOP56, NRIP1, PELP1, PIK3CA, PIK3CB, PIK3R2, PIP, PKP3, POLR1E, POM121, PPRC1, PRKAR2A, PRKCA, PSMD12, PTCD3, PTPN11, PTPN23, PURA, PURB, PWP1, RBM10, RBM14, RBM28, RFC1,
RFC2, RFC4, RIMS2, RPL10A, RPL17, RPL18A, RPL23, RPL29, RPL36AL, RPL7, RPL7A, RPLP0, RPS11, RPS13, RPS16, RPS17, RPS18, RPS25, RPS26, RPS27L, RPS3, RPS4X, RPS9, RRP1, RRP12,
RRP1B, SEMG1, SENP3, SERPINA5, SHC1, SHROOM3, SMARCA5, SMN2, SPOUT1, SPTBN2, SRRM2, STAU1, STK31, SUMO2, SURF6, TGM1, TTC21B, UBA52, UBC, UBN1, UBR3, VMAC, VPS41, WDR18, WNK4,
ZC3H18, ZC3HAV1, ZFP91, ZFR, ZNF512B, ZNF638, ZSWIM9

Gene set: SEMG2
semenogelin II. The secreted protein encoded by this gene is involved in the formation of a gel matrix that encases ejaculated spermatozoa. Proteolysis by the prostate-specific antigen (PSA) breaks down the gel matrix and allows the spermatozoa to move more freely. The encoded protein is found in lesser abundance than a similar semenogelin protein. An antibacterial activity has been found for a antimicrobial peptide isolated from this protein. The genes encoding these two semenogelin proteins are found in a cluster on chromosome 20. [provided by RefSeq, Jan 2015] (NCBI Entrez Gene Database, 6407)
Link: http://www.ncbi.nlm.nih.gov/gene/6407
